Organism: Candida tropicalis MYA-3404
Source: Gene Ontology annotations
Aspect: biological process
Evidence codes: IEA electronic annotation

Genes annotated directly (2):
- GCN4 (amino acid starvation-responsive transcription factor): acts upstream of or within, IEA
- GCN2 (serine/threonine-protein kinase): acts upstream of or within, IEA

GO term: cellular response to amino acid starvation
Any process that results in a change in state or activity of a cell (in terms of movement, secretion, enzyme production, gene expression, etc.) as a result of deprivation of amino acids.
Identifier: GO:0034198
Parent terms: is a cellular response to starvation; is a response to amino acid starvation
